Organism: Danio rerio
Source: Alliance of Genome Resources disease annotations
Evidence codes: IEA electronic annotation

Associated genes (1):
- copg2 (coat protein complex I subunit gamma 2): implicated via orthology, IEA based on Copg1 (Mmu)

Disease: polyclonal hypergammaglobulinemia
Identifier: DOID:2344
Parent terms: is a plasma protein metabolism disease
